Organism: Aspergillus nidulans FGSC A4
Source: Gene Ontology annotations
Aspect: biological process
Evidence codes: IBA biological aspect of ancestor

Genes annotated directly (2):
- ANIA_04217: involved in, IBA
- ANIA_03866: involved in, IBA

GO term: L-serine catabolic process
The chemical reactions and pathways resulting in the breakdown of L-serine.
Identifier: GO:0006565
Synonyms: L-serine breakdown; L-serine catabolism; L-serine degradation
Parent terms: is a L-serine metabolic process; is a amino acid catabolic process; is a proteinogenic amino acid catabolic process
